Gene set: regulation of DNA repair
Species: Homo sapiens
Database: Harmonizome dataset GO Biological Process Annotations 2023
Description: Any process that modulates the frequency, rate or extent of DNA repair. (Gene Ontology, GO_0006282)
Link: http://amigo.geneontology.org/amigo/term/GO_0006282
Set type: biological process
Association: gene-biological process associations from curated gene annotations
Measurement: association by literature curation

Genes (130):
- ABRAXAS1 (abraxas 1, BRCA1 A complex subunit)
- ACTB (actin beta)
- ACTL6A (actin like 6A)
- ACTL6B (actin like 6B)
- ACTR5 (actin related protein 5)
- ACTR8 (actin related protein 8)
- ARID1A (AT-rich interaction domain 1A)
- ARID1B (AT-rich interaction domain 1B)
- ARID2 (AT-rich interaction domain 2)
- ATR (ATR checkpoint kinase)
- ATRIP (ATR interacting protein)
- ATXN7 (ataxin 7)
- ATXN7L3 (ataxin 7 like 3)
- AXIN2 (axin 2)
- BABAM1 (BRISC and BRCA1 A complex member 1)
- BABAM2 (BRISC and BRCA1 A complex member 2)
- BARD1 (BRCA1 associated RING domain 1)
- BCL7A (BAF chromatin remodeling complex subunit BCL7A)
- BCL7B (BAF chromatin remodeling complex subunit BCL7B)
- BCL7C (BAF chromatin remodeling complex subunit BCL7C)
- BRCA1 (BRCA1 DNA repair associated)
- BRD7 (bromodomain containing 7)
- BRD8 (bromodomain containing 8)
- CCDC117 (coiled-coil domain containing 117)
- CDK9 (cyclin dependent kinase 9)
- CEBPG (CCAAT enhancer binding protein gamma)
- DEK (DEK proto-oncogene)
- DEPDC1B (DEP domain containing 1B)
- DHX9 (DExH-box helicase 9)
- DMAP1 (DNA methyltransferase 1 associated protein 1)
- DPF1 (double PHD fingers 1)
- DPF2 (double PHD fingers 2)
- DPF3 (double PHD fingers 3)
- EGFR (epidermal growth factor receptor)
- ENY2 (ENY2 transcription and export complex 2 subunit)
- EP400 (E1A binding protein p400)
- EPC1 (enhancer of polycomb 1)
- EPC2 (enhancer of polycomb 2)
- ERCC6 (ERCC excision repair 6, chromatin remodeling factor)
- EYA1 (EYA transcriptional coactivator and phosphatase 1)
- EYA2 (EYA transcriptional coactivator and phosphatase 2)
- EYA3 (EYA transcriptional coactivator and phosphatase 3)
- EYA4 (EYA transcriptional coactivator and phosphatase 4)
- FGF10 (fibroblast growth factor 10)
- H2AX (H2A.X variant histone)
- ING3 (inhibitor of growth family member 3)
- INO80 (INO80 complex ATPase subunit)
- INO80B (INO80 complex subunit B)
- INO80C (INO80 complex subunit C)
- INO80D (INO80 complex subunit D)
- INO80E (INO80 complex subunit E)
- KAT2A (lysine acetyltransferase 2A)
- KAT2B (lysine acetyltransferase 2B)
- KAT5 (lysine acetyltransferase 5)
- KAT7 (lysine acetyltransferase 7)
- LOC101929977
- MBTD1 (mbt domain containing 1)
- MCRS1 (microspherule protein 1)
- MEAF6 (MYST/Esa1 associated factor 6)
- MORF4L1 (mortality factor 4 like 1)
- MORF4L2 (mortality factor 4 like 2)
- MRGBP (MRG domain binding protein)
- NFRKB (nuclear factor related to kappaB binding protein)
- NPAS2 (neuronal PAS domain protein 2)
- PARG (poly(ADP-ribose) glycohydrolase)
- PARP1 (poly(ADP-ribose) polymerase 1)
- PBRM1 (polybromo 1)
- PCNA (proliferating cell nuclear antigen)
- PHF10 (PHD finger protein 10)
- PML (PML nuclear body scaffold)
- POLH (DNA polymerase eta)
- PPP4C (protein phosphatase 4 catalytic subunit)
- PPP4R2 (protein phosphatase 4 regulatory subunit 2)
- PPP4R3B (protein phosphatase 4 regulatory subunit 3B)
- RAD52 (RAD52 DNA repair protein)
- RADX (RPA1 related single stranded DNA binding protein, X-linked)
- RNF168 (ring finger protein 168)
- RNF8 (ring finger protein 8)
- RPS3 (ribosomal protein S3)
- RUVBL1 (RuvB like AAA ATPase 1)
- RUVBL2 (RuvB like AAA ATPase 2)
- SF3B3 (splicing factor 3b subunit 3)
- SF3B5 (splicing factor 3b subunit 5)
- SGF29 (SAGA complex associated factor 29)
- SIRT1 (sirtuin 1)
- SIRT7 (sirtuin 7)
- SMARCA2 (SWI/SNF related BAF chromatin remodeling complex subunit ATPase 2)
- SMARCA4 (SWI/SNF related BAF chromatin remodeling complex subunit ATPase 4)
- SMARCB1 (SWI/SNF related BAF chromatin remodeling complex subunit B1)
- SMARCC1 (SWI/SNF related BAF chromatin remodeling complex subunit C1)
- SMARCC2 (SWI/SNF related BAF chromatin remodeling complex subunit C2)
- SMARCD1 (SWI/SNF related BAF chromatin remodeling complex subunit D1)
- SMARCD2 (SWI/SNF related BAF chromatin remodeling complex subunit D2)
- SMARCD3 (SWI/SNF related BAF chromatin remodeling complex subunit D3)
- SMARCE1 (SWI/SNF related BAF chromatin remodeling complex subunit E1)
- SMCHD1 (structural maintenance of chromosomes flexible hinge domain containing 1)
- SUPT20H (SPT20 homolog, SAGA complex component)
- SUPT3H (SPT3 homolog, SAGA and STAGA complex component)
- SUPT7L (SPT7 like, STAGA complex subunit gamma)
- TADA2B (transcriptional adaptor 2B)
- TADA3 (transcriptional adaptor 3)
- TAF10 (TATA-box binding protein associated factor 10)
- TAF12 (TATA-box binding protein associated factor 12)
- TAF2 (TATA-box binding protein associated factor 2)
- TAF4 (TATA-box binding protein associated factor 4)
- TAF5 (TATA-box binding protein associated factor 5)
- TAF5L (TATA-box binding protein associated factor 5 like)
- TAF6 (TATA-box binding protein associated factor 6)
- TAF6L (TATA-box binding protein associated factor 6 like)
- TAF7 (TATA-box binding protein associated factor 7)
- TAF9 (TATA-box binding protein associated factor 9)
- TFPT (TCF3 fusion partner)
- TIGAR (TP53 induced glycolysis regulatory phosphatase)
- TMEM161A (transmembrane protein 161A)
- TMEM98 (transmembrane protein 98)
- TRIM28 (tripartite motif containing 28)
- TRIP12 (thyroid hormone receptor interactor 12)
- TRRAP (transformation/transcription domain associated protein)
- UBE2N (ubiquitin conjugating enzyme E2 N)
- UBE2V1 (ubiquitin conjugating enzyme E2 V1)
- UBE2V2 (ubiquitin conjugating enzyme E2 V2)
- UBR5 (ubiquitin protein ligase E3 component n-recognin 5)
- UCHL5 (ubiquitin C-terminal hydrolase L5)
- UIMC1 (ubiquitin interaction motif containing 1)
- USP1 (ubiquitin specific peptidase 1)
- USP22 (ubiquitin specific peptidase 22)
- VPS72 (vacuolar protein sorting 72 homolog)
- WRAP53 (WD repeat containing antisense to TP53)
- YEATS4 (YEATS domain containing 4)
- YY1 (YY1 transcription factor)
